Human coronavirus OC43 nsp1 (gene: orf1ab)
Homo sapiens, Enrichr library Virus-Host PPI P-HIPSTer 2020

Set type: human proteins that interact, or are predicted to interact, with a virus or viral protein
Resource: http://phipster.org/

Genes (39):
- SPTAN1 (spectrin alpha, non-erythrocytic 1)
- SQSTM1 (sequestosome 1)
- ARHGEF4 (Rho guanine nucleotide exchange factor 4)
- YWHAE (tyrosine 3-monooxygenase/tryptophan 5-monooxygenase activation protein epsilon)
- STAT3 (signal transducer and activator of transcription 3)
- ELAVL1 (ELAV like RNA binding protein 1)
- GRB2 (growth factor receptor bound protein 2)
- UBC (ubiquitin C)
- CD8A (CD8 subunit alpha)
- PAICS (phosphoribosylaminoimidazole carboxylase and phosphoribosylaminoimidazolesuccinocarboxamide synthase)
- EGFR (epidermal growth factor receptor)
- BRCA1 (BRCA1 DNA repair associated)
- HSP90AA1 (heat shock protein 90 alpha family class A member 1)
- FYN (FYN proto-oncogene, Src family tyrosine kinase)
- YWHAH (tyrosine 3-monooxygenase/tryptophan 5-monooxygenase activation protein eta)
- B2M (beta-2-microglobulin)
- ATM (ATM serine/threonine kinase)
- ABL1 (ABL proto-oncogene 1, non-receptor tyrosine kinase)
- CTNNB1 (catenin beta 1)
- SFN (stratifin)
- SUMO2 (small ubiquitin like modifier 2)
- YWHAB (tyrosine 3-monooxygenase/tryptophan 5-monooxygenase activation protein beta)
- ESR1 (estrogen receptor 1)
- FN1 (fibronectin 1)
- YWHAG (tyrosine 3-monooxygenase/tryptophan 5-monooxygenase activation protein gamma)
- LYN (LYN proto-oncogene, Src family tyrosine kinase)
- NCK1 (NCK adaptor protein 1)
- UBD (ubiquitin like modifier D)
- EP300 (EP300 lysine acetyltransferase)
- MSN (moesin)
- BAG3 (BAG cochaperone 3)
- STAT1 (signal transducer and activator of transcription 1)
- RAD23B (RAD23 nucleotide excision repair protein B)
- EZR (ezrin)
- APP (amyloid beta precursor protein)
- YWHAQ (tyrosine 3-monooxygenase/tryptophan 5-monooxygenase activation protein theta)
- SUMO1 (small ubiquitin like modifier 1)
- YWHAZ (tyrosine 3-monooxygenase/tryptophan 5-monooxygenase activation protein zeta)
- SRC (SRC proto-oncogene, non-receptor tyrosine kinase)
